# CARM1

Organism: Homo sapiens
Source: Enrichr library BioPlex 2017
Set type: proteins that physically interact with the named protein or belong to its complex
Resource: http://bioplex.hms.harvard.edu/

Genes (28):
ALDOA, ARFGAP1, ATP6V1G1, C1orf94, CEP170B, CIMIP4, CNN3, ESS2, ETV4, FOSL2, GTSE1, HEY2, IL36A, IQCN, JPT2, KIAA1191, KIF16B, MED9, NECAP2, PRCC, RAB11A, RAB39B, RBM4, RIDA, SH3BP5L,
TICAM1, VASN, WDR4
